Organism: Homo sapiens
Source: Gene Ontology annotations
Aspect: biological process
Evidence codes: IDA direct assay; IEA electronic annotation; ISS sequence or structural similarity

Genes annotated directly (3):
- TRIM62 (tripartite motif containing 62): involved in, IDA PMID:26488816; IEA
- SPI1 (Spi-1 proto-oncogene): involved in, ISS (occurs in neutrophil); IEA
- PLA2G5 (phospholipase A2 group V): involved in, ISS

GO term: positive regulation of antifungal innate immune response
Any process that activates or increases the frequency, rate or extent of an antifungal innate immune response.
Identifier: GO:1905036
Synonyms: up regulation of antifungal innate immune response; up-regulation of antifungal innate immune response; upregulation of antifungal innate immune response
Parent terms: is a positive regulation of innate immune response; is a regulation of antifungal innate immune response
Regulates: positively regulates antifungal innate immune response
